Relations of Saccharomyces cerevisiae NMT1 in curated interaction databases, through Pathway Commons

NMT1 interacts with CCR4 (BioGRID) [PMID 29158339]; NAB2 (BioGRID) [PMID 19840948]; PKP2 (BioGRID) [PMID 16319894]; PTK2 (BioGRID) [PMID 16319894]; SSA1 (IntAct) [PMID 19536198]; SSA2 (IntAct/BioGRID) [PMID 19536198].